Organism: Homo sapiens
Source: Enrichr library Virus-Host PPI P-HIPSTer 2020
Set type: human proteins that interact, or are predicted to interact, with a virus or viral protein
Resource: http://phipster.org/

Genes (123):
- YWHAQ (tyrosine 3-monooxygenase/tryptophan 5-monooxygenase activation protein theta)
- RBMY1A1 (RNA binding motif protein Y-linked family 1 member A1)
- HNRNPA0 (heterogeneous nuclear ribonucleoprotein A0)
- FN1 (fibronectin 1)
- EZR (ezrin)
- EIF3G (eukaryotic translation initiation factor 3 subunit G)
- HNRNPA1 (heterogeneous nuclear ribonucleoprotein A1)
- VCAM1 (vascular cell adhesion molecule 1)
- SRPK2 (SRSF protein kinase 2)
- EEF1D (eukaryotic translation elongation factor 1 delta)
- HNRNPH2 (heterogeneous nuclear ribonucleoprotein H2)
- TRAP1 (TNF receptor associated protein 1)
- BRCA1 (BRCA1 DNA repair associated)
- PTBP2 (polypyrimidine tract binding protein 2)
- SREK1 (splicing regulatory glutamic acid and lysine rich protein 1)
- SYVN1 (synoviolin 1)
- YY1 (YY1 transcription factor)
- YWHAB (tyrosine 3-monooxygenase/tryptophan 5-monooxygenase activation protein beta)
- PUF60 (poly(U) binding splicing factor 60)
- LRRK2 (leucine rich repeat kinase 2)
- PABPC4 (poly(A) binding protein cytoplasmic 4)
- DYNLL1 (dynein light chain LC8-type 1)
- HNRNPD (heterogeneous nuclear ribonucleoprotein D)
- RPL24 (ribosomal protein L24)
- PABPC1 (poly(A) binding protein cytoplasmic 1)
- EGFR (epidermal growth factor receptor)
- HNRNPA2B1 (heterogeneous nuclear ribonucleoprotein A2/B1)
- RBM20 (RNA binding motif protein 20)
- ACYP1 (acylphosphatase 1)
- PABPC4L (poly(A) binding protein cytoplasmic 4 like)
- PCBP1 (poly(rC) binding protein 1)
- SBDS (SBDS ribosome maturation factor)
- RBM12 (RNA binding motif protein 12)
- MEX3C (mex-3 RNA binding family member C)
- HNRNPM (heterogeneous nuclear ribonucleoprotein M)
- GSK3B (glycogen synthase kinase 3 beta)
- BRD4 (bromodomain containing 4)
- SYNCRIP (synaptotagmin binding cytoplasmic RNA interacting protein)
- NUCLEOLIN (nucleolin multifunctional protein)
- EP300 (EP300 lysine acetyltransferase)
- STAT1 (signal transducer and activator of transcription 1)
- TTN (titin)
- SFN (stratifin)
- SUMO2 (small ubiquitin like modifier 2)
- HSP90AA1 (heat shock protein 90 alpha family class A member 1)
- FUBP1 (far upstream element binding protein 1)
- CDK2 (cyclin dependent kinase 2)
- FASLG (Fas ligand)
- RBM10 (RNA binding motif protein 10)
- RBM8A (RNA binding motif protein 8A)
- SUPT5H (SPT5 homolog, DSIF elongation factor subunit)
- HNRNPA3 (heterogeneous nuclear ribonucleoprotein A3)
- RPS20 (ribosomal protein S20)
- SFPQ (splicing factor proline and glutamine rich)
- U2AF2 (U2 small nuclear RNA auxiliary factor 2)
- YWHAE (tyrosine 3-monooxygenase/tryptophan 5-monooxygenase activation protein epsilon)
- NOL8 (nucleolar protein 8)
- ARHGEF11 (Rho guanine nucleotide exchange factor 11)
- SRSF9 (serine and arginine rich splicing factor 9)
- EWSR1 (EWS RNA binding protein 1)
- MSN (moesin)
- YWHAH (tyrosine 3-monooxygenase/tryptophan 5-monooxygenase activation protein eta)
- RBMXL3 (RBMX like 3)
- PTBP1 (polypyrimidine tract binding protein 1)
- PFAS (phosphoribosylformylglycinamidine synthase)
- HDLBP (high density lipoprotein binding protein)
- TDRD10 (tudor domain containing 10)
- SAFB (scaffold attachment factor B)
- TRIB3 (tribbles pseudokinase 3)
- CELF6 (CUGBP Elav-like family member 6)
- RBM4 (RNA binding motif protein 4)
- SF3B4 (splicing factor 3b subunit 4)
- RBMS1 (RNA binding motif single stranded interacting protein 1)
- TRMT2A (tRNA methyltransferase 2A)
- APP (amyloid beta precursor protein)
- CSNK2A1 (casein kinase 2 alpha 1)
- RBM25 (RNA binding motif protein 25)
- STAT3 (signal transducer and activator of transcription 3)
- TP53 (tumor protein p53)
- ATM (ATM serine/threonine kinase)
- DIAPH1 (diaphanous related formin 1)
- ELAVL1 (ELAV like RNA binding protein 1)
- SRC (SRC proto-oncogene, non-receptor tyrosine kinase)
- TIAL1 (TIA1 cytotoxic granule associated RNA binding protein like 1)
- LARP7 (La ribonucleoprotein 7, transcriptional regulator)
- CD8A (CD8 subunit alpha)
- LILRB1 (leukocyte immunoglobulin like receptor B1)
- DTX3 (deltex E3 ubiquitin ligase 3)
- BOLL (boule RNA binding protein)
- SRSF12 (serine and arginine rich splicing factor 12)
- DND1 (DND microRNA-mediated repression inhibitor 1)
- CTNNB1 (catenin beta 1)
- SPEN (spen family transcriptional repressor)
- VARS1 (valyl-tRNA synthetase 1)
- ESR1 (estrogen receptor 1)
- NPM1 (nucleophosmin 1)
- TRIM28 (tripartite motif containing 28)
- SNRPB2 (small nuclear ribonucleoprotein polypeptide B2)
- EEF2 (eukaryotic translation elongation factor 2)
- FBXO11 (F-box protein 11)
- BAG3 (BAG cochaperone 3)
- PTBP3 (polypyrimidine tract binding protein 3)
- SRSF10 (serine and arginine rich splicing factor 10)
- SRSF2 (serine and arginine rich splicing factor 2)
- EFTUD2 (elongation factor Tu GTP binding domain containing 2)
- HNRNPR (heterogeneous nuclear ribonucleoprotein R)
- RBMY1E (RNA binding motif protein Y-linked family 1 member E)
- UBD (ubiquitin like modifier D)
- CELF5 (CUGBP Elav-like family member 5)
- GRB2 (growth factor receptor bound protein 2)
- ARHGEF4 (Rho guanine nucleotide exchange factor 4)
- SART3 (spliceosome associated factor 3, U4/U6 recycling protein)
- YWHAG (tyrosine 3-monooxygenase/tryptophan 5-monooxygenase activation protein gamma)
- TARS1 (threonyl-tRNA synthetase 1)
- CELF1 (CUGBP Elav-like family member 1)
- YWHAZ (tyrosine 3-monooxygenase/tryptophan 5-monooxygenase activation protein zeta)
- SRSF1 (serine and arginine rich splicing factor 1)
- SF3B6 (splicing factor 3b subunit 6)
- B2M (beta-2-microglobulin)
- DIDO1 (death inducer-obliterator 1)
- RBFOX2 (RNA binding fox-1 homolog 2)
- RBM44 (RNA binding motif protein 44)
- ALYREF (Aly/REF export factor)

Set: Human papillomavirus type 102 E2 protein
